Organism: Mus musculus
Source: CellMarker 2.0
Tissue: Pancreas
Condition: normal

Marker genes (4):
- Amy2a4 (amylase 2a4): experiment (PMID 34973294)
- Cel (carboxyl ester lipase): experiment (PMID 32247924)
- Pnlip (pancreatic lipase): experiment (PMID 34478642)
- Try5 (trypsin 5): experiment (PMID 34973294)

Cell type: Acinar cell, Pancreas
Cell Ontology: CL:0000622
Papers: Characterizing pancreatic b-cell heterogeneity in the streptozotocin model by single-cell transcriptomic analysis. Molecular metabolism 2020 (PMID 32247924) | Ductal Ngn3-expressing progenitors contribute to adult β cell neogenesis in the pancreas. Cell stem cell 2021 (PMID 34478642) | Loss of Rnf43 Accelerates Kras-Mediated Neoplasia and Remodels the Tumor Immune Microenvironment in Pancreatic Adenocarcinoma. Gastroenterology 2022 (PMID 34973294)
